# WM-115

Organism: Homo sapiens
Source: Harmonizome dataset COSMIC Cell Line Gene CNV Profiles
Set type: cell line
Association: gene-cell line associations by copy number variation of gene across cell lines
Measurement: copy number variation by microarray

High copy number (40):
MIR320B1 CD2 ATP1A1 CD101 NGF VTCN1 TTF2 MIR942 TRIM45 SLC22A15 PTGFRN SYT6 VANGL1 CASQ2 NHLH2 MAN1A2 TRIM33 TSPAN2 MAB21L3 TSHB BCL2L15 SYCP1 RSBN1 DENND2C CSDE1
PHTF1 MAGI3 BCAS2 NRAS OLFML3 AP4B1-AS1 PTPN22 AMPD1 DCLRE1B HIPK1 AP4B1 SIKE1 ZRANB2-DT CD58 IGSF3

Low copy number (2):
PRAMEF1 BTNL3
